positive regulation of establishment of protein localization
Rattus norvegicus, Gene Ontology annotations

Any process that activates or increases the frequency, rate or extent of establishment of protein localization.

Identifier: GO:1904951
Synonyms: positive regulation of establishment of protein localisation; positive regulation of protein positioning; positive regulation of protein recruitment; up regulation of establishment of protein localisation; up regulation of establishment of protein localization; up regulation of protein positioning
Parent terms: is a positive regulation of biological process; is a regulation of establishment of protein localization
Regulates: positively regulates establishment of protein localization
Child terms with annotated genes: positive regulation of protein transport (299); positive regulation of protein targeting to membrane (31); positive regulation of establishment of protein localization to telomere (3)
Aspect: biological process
Further genes annotated only to more specific terms: 331
Evidence codes: IEA electronic annotation; ISO sequence orthology; ISS sequence or structural similarity

Genes annotated directly (6):
- Cep120 (centrosomal protein 120): involved in, IEA; ISO
- Cep135 (centrosomal protein 135): involved in, IEA; ISO
- Cep295 (centrosomal protein 295): involved in, ISS; ISO
- Coro2b (coronin 2B): acts upstream of or within, ISO
- Cpap (centrosome assembly and centriole elongation protein): involved in, ISO
- Trem2 (triggering receptor expressed on myeloid cells 2): involved in, IEA; ISO
